GO term: death receptor agonist activity
Species: Canis lupus familiaris
Database: Gene Ontology annotations
Description: Interacting with a death receptor such that the proportion of death receptors in an active form is increased. Ligand binding to a death receptor often induces a conformational change to activate the receptor.
Identifier: GO:0038177
Synonyms: death receptor activator activity
Parent terms: is a receptor ligand activity
Aspect: molecular function
Evidence codes: IEA electronic annotation

Genes annotated directly (1):
- EDA (ectodysplasin A): enables, IEA
